# Knuckle pad

Organism: Homo sapiens
Source: Human Phenotype Ontology gene annotations

Knuckle pads are benign fibrofatty subcutaneous pads located over the proximal interphalangeal (PIP) joints that can be mistaken for arthritis. Rarely they affect the dorsal aspect of the metacarpophalangeal (MCP) joints. Clinically they are painless and often affect both hands in an asymmetrical pattern.

Genes with this phenotype in their diseases (9):
- AQP5 (aquaporin 5): Diffuse palmoplantar keratoderma, Bothnian type (ORPHA:2337, frequent)
- CAST (calpastatin): peeling skin-leukonuchia-acral punctate keratoses-cheilitis-knuckle pads syndrome (OMIM:616295, 1/4)
- GJB2 (gap junction protein beta 2): keratoderma hereditarium mutilans (OMIM:124500); Bart-Pumphrey syndrome (OMIM:149200, 2/4); Knuckle pads-leukonychia-sensorineural deafness-palmoplantar hyperkeratosis syndrome (ORPHA:2698, very frequent)
- KDF1 (keratinocyte differentiation factor 1): ectodermal dysplasia 12, hypohidrotic/hair/tooth/nail type (OMIM:617337, 2/6)
- KRT1 (keratin 1): ichthyosis hystrix of Curth-Macklin (OMIM:146590, 5/5); Epidermolytic palmoplantar keratoderma (ORPHA:2199, frequent); KRT1-related diffuse nonepidermolytic keratoderma (ORPHA:530838, occasional)
- KRT16 (keratin 16): Epidermolytic palmoplantar keratoderma (ORPHA:2199, frequent)
- KRT9 (keratin 9): Epidermolytic palmoplantar keratoderma (ORPHA:2199, frequent)
- LORICRIN (loricrin cornified envelope precursor protein): Keratoderma hereditarium mutilans with ichthyosis (ORPHA:79395, frequent)
- SMARCAD1 (SNF2 related chromatin remodeling ATPase with DExD box 1): BASAN syndrome (OMIM:129200, 7/8)

Identifier: HP:0032541
Synonyms: DDN; Dorsal dupuytren nodules; Knuckle pads on dorsal aspect of finger joints
Parent terms: is a Regional abnormality of skin
